Gene set: ventral subnucleus of MG
Species: Mus musculus
Database: Enrichr library Allen Brain Atlas
Set type: genes expressed above or below the brain average in a brain structure
Resource: http://www.brain-map.org/

Up-regulated or higher (301):
Nyx, Rasl10a, Cyb5r4, Sh3bp5, Btc, Gpc4, Phex, Plcz1, Nr3c2, Gjc1, Sfmbt2, Acot4, Acot1, Spata4, Crlf1, Baz1b, KIAA1804, Grxcr1, Sra1, Dkk1, Tdrd5, Slc4a7, Siral2, Carmil1, Pcgf6,
Mfap3, Surf6, Grm1, Arsb, Haus6, Mindy3, Pex26, Hdac10, Spn, Irf2, Fuca1, Tnfrsf25, Etv2, Rrad, Adgrf5, Ifit2, Recql5, Adamts15, Ctla4, Rora, Fbxl21, Dcakd, Bhlha9, Cpsf6, Ybey,
Pkia, Zdhhc12, Ap3d1, Psmd6, Fermt1, St7, Cdh9, Ckap4, Krt8, Nlrp4e, Rras2, Foxd1, Teddm1a, Or4k2, Slc35e4, Ak4, Rev1, Cd28, Gpr3, Wdr38, Clptm1l, Col1a1, Ly6g5b, Echdc2, Higd1c,
Serpinb13, Il9r, Slc39a6, Smyd5, Abhd12b, Zcwpw1, LHFP, CCDC169-SOHLH2, Plekhg1, Tnfaip8l3, Scaf11, Tdo2, Myom1, Mad2l1, Mtfp1, Eml3, Vangl1, Fyco1, Stxbp6, Pnma3, Mrps28, Fbxl8, Ntng1, Mmd2, Cog4,
Ccdc85a, Knl1, Tle1, Slitrk6, Cyp7b1, Eef1akmt2, Usp36, Tanc1, Prss58, Rhcg, Rpl18a, Ptpn3, Fmo4, Nans, Otop3, Scarb1, Thpo, Med12, Prdm6, Slc22a6, Npas4, Sh3tc2, Ugt1a1, Slc29a1, Dusp18,
Adarb1, Immp2l, Bnipl, Zbtb20, Tspo2, Tmem52, Il20rb, Wfdc8, Klrb1, Zfat, Slamf6, Gnrh1, Klk10, Il5, Ppp1r27, Gdap2, Tab2, Cops7b, OR2T8, Sec24d, Clec10a, Rgs16, Dcc, Palld, Vcam1,
Tcf7l2, Fem1c, Ccno, Fyn, Camsap1, Rasl11a, Gabra5, Pkp2, Or6s1, Rgs14, ZNF384, Uhrf2, Shisa9, Telo2, Dsp, Ms4a3, Prkcd, Ctnnd1, Hoxd4, Unc13c, Kcng3, Zmat4, Acot8, Lef1, Ccdc121,
Serpinb2, Cdh5, Pakap, ZNF35, Gbp6, Amn, Osmr, Iqgap2, Zp3, Pabpc1, Sh3d19, Nr4a3, Prdm5, Lin37, Eif5a, Pgm5, Glis3, Slc6a20b, Krt27, Rab38, Tnnt1, Tacc3, Usp26, Cd93, Slc6a13,
Asf1a, Cit, Col1a2, Plxnc1, Tnmd, Kcnc2, Gjb3, Ctsf, Tbck, Qrfp, Mmp2, Or8i2, Il1r1, Hic1, Slc25a41, Syt9, Igf2, Nfkbil1, Cpt1c, Ggt7, Mri1, Gip, Epha7, Tgfbr1, Galnt17,
Lmo7, Tdrd1, Gng5, Crispld1, Adarb2, Slc13a3, Dnajc5b, Nedd9, Shisa6, C21ORF91, Slc44a5, Sema5a, Rfesd, Vsig8, Egln1, Nup37, Slc29a4, Atm, Cel, Thbs3, Ghdc, Rhbg, Vgll2, Clvs2, Arl1,
Rnase12, Pcdha2, Cysltr2, Fkbp5, Creb5, Lat, B3galt2, Usp51, Neurod6, Prmt7, Acsm5, Rpl11, Cytip, Ppm1m, Casz1, Rps15a, Irag1, Septin10, Clk4, C9ORF43, Rpgrip1, Zbtb6, Reep2, Lhx4, Sla2,
Dennd2b, Btbd9, Tomm6, Ip6k2, Klhl25, Taf9b, SAA2-SAA4, Pou4f3, Calcb, Inpp4b, Gpr12, Mustn1, Irf6, Pdcd1lg2, Mrc1, Sipa1l3, Cry1, Ctrc, SLC22A25, Mfap5, C1ORF123, Tprg1, Vwa3b, Orai2, Bcl7c,
Nrap

Down-regulated or lower (300):
Mtmr6, Pak4, Hif1a, Fig4, Grip2, Mab21l1, Myl6b, P2rx2, Or1d2, Ngrn, Mettl14, Atg7, St6galnac4, Phox2a, Bbs5, Ubash3a, Mrps2, Lsm10, Thtpa, Ubqln2, Tcp11l1, Ide, Slc20a1, Cryba2, Fosl1,
Nfkb2, Aplf, Hmgxb3, Klhl14, C4ORF46, Ctdp1, Lin28b, Ccnh, Stag2, Wdtc1, Arnt2, Rragc, Dnmt3a, Tmed3, Tmem185a, C12ORF65, Psmd8, Rubcnl, Srbd1, Dnajb4, Snrnp35, Fam168b, Srd5a3, Birc5, Rnf168,
Dach2, Letm2, mt-Nd3, Specc1l, Xirp2, Ubl5, Dennd2c, Htatip2, Tmem132d, Atox1, Nanos3, Ift27, Akr1b10, Nodal, Cftr, Riox2, Arid3a, Fcf1, Sgsm3, Minpp1, Commd10, Rd3, Lipc, C11ORF73, Prex1,
Zfp661, Ppp1r3f, Minar1, Bex3, Nt5dc1, Rnf115, Kcnt1, Rpgrip1l, Stk40, Prmt3, TNFRSF10A, Vars1, Miga1, Foxl1, Liph, Slpi, Pyy, Ralb, Sh3pxd2a, Fgf23, Mlana, Ppih, Slc5a1, Vat1l, Ghrh,
Grhl2, Fam78b, N4bp3, Stambpl1, Bloc1s1, Dnaaf5, Ftmt, Gpr62, Grem1, Dnajc24, Dtl, Myo10, Lrrc4b, Tigd3, Hibch, Bsdc1, Gkap1, Pilrb1, Plg, Gatad1, Dnaaf11, Tapbp, Dpysl2, Nsun6, Gc,
LOC101929469, Epm2a, St6galnac1, Ubxn6, Rhoq, Mmp7, Slbp, Rhbdl3, Stk11ip, Pcdhb14, Scamp3, Eaf2, Slc25a25, Cyb561d2, Utrn, Retreg1, Yars2, Zfp628, Rprd1b, Pptc7, Mrps6, Nme2, Kcnip1, Ndufb4, Hck,
Tasp1, Acp6, Syce1, Dio1, Etfdh, Ntaq1, Abhd11, Elf3, Gys1, Sdf4, Snapc1, Tal2, Gtse1, Adora3, Tyw3, Thumpd2, Sox5, Arl6, Chaf1b, Cdc50b, Fpgs, Prap1, Ppid, Rps6ka6, Ttk,
Fmnl3, Or4n5, Rgma, Nme5, Plk3, Gprc5b, Scgb3a2, Itga10, C22ORF23, Rassf2, Hexim2, Tbx3, H1f2, Snx13, Atp1b4, Nat10, Gdf3, Ncoa7, Emilin3, Naa10, Abhd4, Csnk1g2, Phb1, Zfp503, Depdc7,
E2f3, Tfap2d, Trex1, Npr3, Npb, Tspan15, Abca2, Usp50, Scnn1g, Rpp21, Uso1, Hdac3, ZNF395, Itga2b, Acrbp, Vapa, Elmod2, Slc35f4, Ceacam19, Crybg2, Fam53c, Avpr1a, ERVFRD-1, Xpnpep2, Bmp10,
Slc1a4, Dll4, Cpne3, Tnfrsf14, Gimap4, Cdkn1a, Camsap3, Vdr, C20ORF194, Tcf15, Tsc22d1, Dand5, Cd180, Nap1l4, Nrg4, Xkr6, C16ORF54, Cryba4, Itga2, Upb1, Rfc3, Edem1, Slc61a1, Mospd3, Spryd4,
Cdk15, Slc7a5, Itfg2, Eef1e1, Cln6, Apc2, Mcm3ap, Mto1, Vegfb, Psmg2, Mtor, Kctd8, Bean1, Krt75, Ugp2, Gins1, Cops3, Golga5, Cpne1, Omg, Cdc34, Drc3, Ttc9c, Limd1, Isg15,
Oscp1, Hnmt, Cyb5d1, Pigf, Fhad1, Cpxm1, Akr1d1, Il20, Vamp5, TAS2R16, Mmp15, Irgc, Ark2c, Slc17a2, Gabra3, Mrps23, Jam2, Zmpste24, Mgarp, ZNF266, Fcna, Zfand2a, Zfp879, Krt40, Ankfn1
